microRNA set: type 2 angiotensin receptor binding (GO:0031703)
Species: Mus musculus
Database: miEAA, GO Annotations indirect mature

microRNAs (4):
mmu-miR-466f-3p, mmu-miR-466q, mmu-miR-467f, mmu-miR-669c-3p
